GO term: positive regulation of anoikis
Species: Canis lupus familiaris
Database: Gene Ontology annotations
Description: Any process that activates or increases the frequency, rate or extent of anoikis.
Identifier: GO:2000210
Synonyms: positive regulation of detachment induced cell death; positive regulation of suspension induced apoptosis
Parent terms: is a positive regulation of apoptotic process; is a regulation of anoikis
Regulates: positively regulates anoikis
Aspect: biological process
Evidence codes: IBA biological aspect of ancestor; IEA electronic annotation

Genes annotated directly (4):
- PTRH2 (peptidyl-tRNA hydrolase 2): involved in, IBA; IEA
- MYBBP1A (MYB binding protein 1a): involved in, IEA
- TLE5 (TLE family member 5, transcriptional modulator): involved in, IEA
- SIK1 (salt inducible kinase 1): involved in, IEA
